# regulation of organelle assembly (GO:1902115)

Organism: Caenorhabditis elegans
Source: WormEnrichr library GO Biological Process AutoRIF Predicted zscore
Set type: genes predicted for the term from their co-expression with genes already linked to it

Genes (200):
dpy-21, lin-36, unc-70, athp-1, meg-2, mrp-4, fzr-1, ani-1, lag-1, let-526, trr-1, tag-266, nos-3, wdr-20, cmtr-1, fnip-2, cnk-1, Y48G1C.8, picc-1, jmjd-2, efn-4, Y79H2A.3, unc-34, rsa-2, maco-1,
ccr-4, pqn-41, vps-50, rga-4, let-765, K10C3.4, mask-1, glp-1, zif-1, pup-2, mex-5, T24B8.7, cdh-4, clh-5, trpp-9, let-711, ZK688.5, srgp-1, snf-6, D1044.6, dcap-2, dhhc-8, spk-1, xpo-1, attf-3,
ubr-5, scc-3, him-1, lst-6, apc-17, sin-3, mab-20, ama-1, ptr-2, cam-1, egl-27, mig-38, dip-2, sur-2, pole-1, nhl-2, W04A8.6, rict-1, M03C11.3, swsn-7, arid-1, npp-8, gld-4, tam-1, npp-10,
pqn-20, pis-1, wve-1, bris-1, prp-8, set-19, hrpu-1, gex-3, rbm-26, wnk-1, rbr-2, npp-3, ssl-1, spc-1, top-2, sel-5, num-1, Y41D4B.4, coh-1, ten-1, F56C9.10, ppm-1.D, R10E4.11, daf-1, unc-71,
C50F2.2, smc-3, npp-7, hex-3, nlr-1, mbk-2, spat-3, hcp-1, lin-13, ptp-3, B0511.12, icp-1, puf-5, depd-5, trcs-2, emb-5, cbp-1, ttc-17, tsct-2, crb-1, taf-6.2, ing-3, lex-1, F31F6.2, mtm-3,
mes-4, snrp-200, unc-26, pdzd-8, larp-1, sax-3, R04E5.8, pqn-59, mip-2, C50B6.3, ehs-1, mcm-2, ceh-44, kin-4, cnt-2, C32D5.10, tol-1, rig-4, sqv-5, K09E3.7, tlk-1, noca-1, pqn-87, tres-1, rin-1,
bltp-2, src-1, sam-10, dock-11, zfp-1, afd-1, smc-4, ZK524.4, hmr-1, csk-1, F23D12.2, apr-1, tmem-131, vab-1, hmp-2, dpy-28, par-3, gld-3, Y92H12BR.7, gsox-1, F41H10.3, pqn-65, pqe-1, set-16, hmp-1,
Y50D7A.8, npp-9, cip-2A, M01B12.4, sumv-1, plx-1, sup-17, sax-7, puf-6, npp-14, gls-1, mrck-1, T11G6.5, dgk-4, mep-1, mcd-1, lat-1, daf-19, rbc-2, hrpr-1, isw-1, unc-40, mel-11, zyg-9, phf-10
